MEPE
Homo sapiens, miEAA, miRTarBase mature

microRNAs (3):
- hsa-miR-124-3p
- hsa-miR-376a-3p
- hsa-miR-335-5p
